microRNA set: activation of protein kinase B activity (GO:0032148)
Species: Mus musculus
Database: miEAA, GO Annotations mature

microRNAs (1):
mmu-miR-143-3p
